Organism: Homo sapiens
Source: miEAA, NPInter mature

microRNAs (2):
- hsa-miR-330-3p
- hsa-miR-326

microRNA set: TUFMP1
